Organism: Homo sapiens
Source: Enrichr library DepMap CRISPR GeneDependency CellLines 2023
Set type: genes whose CRISPR knockout reduces the fitness of a cancer cell line
Resource: https://depmap.org/

Genes (277):
NME2, H3C1, TSC22D2, TSEN34, ARPP19, KRTAP19-3, GET4, OR4C46, KLF16, PYGM, H2AC7, USE1, KRAS, CS, HDHD5, MYO18A, MICOS13, GOLGA6D, RAB6A, P2RX3, CMC1, VPS53, PLPPR5, ATP5MC1, KIAA2013,
SRCIN1, CD151, EGLN3, GLRX3, NDUFB4, GLB1L, KATNB1, H2BC26, UQCRB, MARCHF9, ATN1, SLC7A11, INSR, ZNF486, CACNA1G, GPATCH2, MRPS15, SLC25A41, TWF1, VOPP1, EPS8L1, MCMBP, AQP7, NDUFB11, PPIH,
CYFIP1, COX10, TRIM61, EIF5B, GGN, FKBP10, PI4K2A, PRAMEF18, SLC16A1, NOX1, NDE1, PLEKHM1, STEAP2, SSBP3, LMNA, CTC1, MRE11, HEATR3, AJM1, UBE2V1, TRIM17, NUPR2, SAFB, ANGPTL4, ADRM1,
ARL4D, CDK6, AKR1B15, OR2T2, TMSB10, SLC7A5, COX18, ZACN, ADAMTSL5, PGP, NDUFA2, RHOH, TAF6L, ST6GAL2, CEP55, FBXL6, STN1, VEZF1, MRPL9, TRPC1, TMEM151B, SLC4A1AP, PRDX2, CENPF, RHOF,
TRAF4, ZFC3H1, ERAL1, MAST3, IPPK, KCNH4, SVBP, MDM2, H3C11, DNAJB12, NFE2L3, UBE2O, NDUFB8, TOX4, RMDN2, PSG5, PAQR6, KIF14, CSH2, RTRAF, MOK, LRRC37A3, VMA21, CIAO2A, CFAP77,
SDHB, HSP90AA1, SH3BP5L, PARS2, MRPL50, CHTF18, NAF1, NSMCE2, FOXO3B, COA5, RABL2A, EP300, SNRNP48, SLC25A38, LDB1, MTRF1L, OLFML3, ADAM11, SLC30A9, COG4, SCYL1, LCE3A, H2AC25, ZNF143, LGALS9B,
IRS2, RPL22L1, FAM222B, ABHD11, RPP25L, MRPL51, MRPS18B, RASA4, MZT2A, TCERG1, TMEM235, CKS2, PDCD6IP, SEPHS2, MCCD1, SLC20A1, TADA3, FDFT1, STT3A, ASCL1, YIPF3, LRRC3C, SINHCAF, JOSD1, KCNJ9,
SETDB1, H3C4, RILP, IRS1, LONRF2, YEATS2, ISYNA1, UQCR11, VTI1B, KRTAP10-9, MRPS26, TRIP13, ARHGAP27, MT2A, POT1, TAFAZZIN, TEDC2, PHOX2A, TRIM72, CYB561, COX6B1, LST1, BLTP2, SUPT20H, FAM50A,
TAF5L, ZNF217, U2AF1L4, RFC1, GOLGA6B, C1D, PSTK, SLX4, HSPA6, WDR48, FURIN, LSM12, HNRNPA0, WNK4, BCL9, HIGD2A, XAGE3, NDUFAF3, ZNF91, STAT5A, VPS54, ABHD17A, EPOP, TMEM167A, FZD9,
MED10, TOR2A, TMT1A, FSCN1, VCF2, IGFBP4, SOWAHC, PGLS, KRTAP10-1, NFE2L2, MT1X, TAS2R46, SLC3A2, EIF3K, PDZD4, KRTAP4-3, ZNF536, MICOS10, TRIM47, POLQ, PIK3CA, MAFK, DHRS13, PIM3, C17orf58,
TUBA3C, EMC4, SNAP29, CCDC137, SMARCA4, YJEFN3, PPM1D, TACC3, KRT80, NXT1, POLR1D, SPICE1, SGPP1, CITED2, APOM, YIPF5, MED19, UBE3D, METTL17, SLC6A17, ALX3, RSPH9, TSFM, EPC2, ANKRD52,
EXOC8, OR4K1

Set: COG-N-305
